Organism: Mus musculus
Source: DoRothEA
Confidence scale: A (highest, curated) to E (lowest, predicted from motifs or co-expression)

Confidence C, negative mode of regulation (2):
E2f1, Sp1

Confidence C, positive mode of regulation (28):
- Rmi1 (RecQ mediated genome instability 1)
- Slc1a5 (solute carrier family 1 (neutral amino acid transporter), member 5)
- Cd44 (CD44 antigen)
- Pfkm (phosphofructokinase, muscle)
- Pdgfra (platelet derived growth factor receptor, alpha polypeptide)
- Plk2 (polo like kinase 2)
- Fos (Fos proto-oncogene, AP-1 transcription factor subunit)
- Hnrnpd (heterogeneous nuclear ribonucleoprotein D)
- Zfp367 (zinc finger protein 367)
- Stag2 (STAG2 cohesin complex component)
- Aldoart2 (aldolase 1 A, retrogene 2)
- Rfc4 (replication factor C (activator 1) 4)
- Wee1 (WEE 1 homolog 1 (S. pombe))
- Rcc1 (regulator of chromosome condensation 1)
- Uhrf1 (ubiquitin-like, containing PHD and RING finger domains, 1)
- Dnmt1 (DNA methyltransferase 1)
- E2f8 (E2F transcription factor 8)
- Smg6 (SMG6 nonsense mediated mRNA decay factor)
- Arid1a (AT-rich interaction domain 1A)
- Hnrnpk (heterogeneous nuclear ribonucleoprotein K)
- Aldoart1 (aldolase 1 A, retrogene 1)
- Vgll4 (vestigial like family member 4)
- Zfp36l1 (zinc finger protein 36, C3H type-like 1)
- Aldoa (aldolase A, fructose-bisphosphate)
- Ets1 (Ets proto-oncogene 1, transcription factor)
- Lgals1 (lectin, galactose binding, soluble 1)
- Dst (dystonin)
- Agrn (agrin)

Transcription factor: E2f7 (E2F transcription factor 7)
